Organism: Rattus norvegicus
Source: Alliance of Genome Resources disease annotations
Evidence codes: IEA electronic annotation

Associated genes (1):
- Acta1 (actin, alpha 1, skeletal muscle): implicated via orthology, IEA based on ACTA1 (Hsa)

Disease: congenital myopathy 2B
A congenital myopathy that is characterized by severe hypotonia with lack of spontaneous movements and respiratory insufficiency, usually leading to death in infancy or early childhood and that has material basis in homozygous or compound heterozygous mutation in the ACTA1 gene on chromosome 1q42.
Identifier: DOID:0081339
Synonyms: autosomal recessive congenital myopathy 2B; CMYO2B; CMYP2B; congenital myopathy 2B, severe infantile, autosomal recessive
Parent terms: is a autosomal recessive disease; is a congenital myopathy
